microRNA set: head development
Species: Mus musculus
Database: miEAA, miRPathDB GO Biological process mature

microRNAs (6):
- mmu-miR-135a-5p
- mmu-miR-135b-5p
- mmu-miR-3080-3p
- mmu-miR-511-5p
- mmu-miR-532-5p
- mmu-miR-874-3p
